regulation of mesenchymal to epithelial transition involved in metanephros morphogenesis
Homo sapiens, miEAA, miRPathDB GO Biological process mature

microRNAs (3):
hsa-miR-199a-5p, hsa-miR-199b-5p, hsa-miR-223-3p
